Organism: Danio rerio
Source: FishEnrichr library GO Biological Process 2018
Set type: genes annotated to a Gene Ontology biological process

Genes (9):
- park7 (parkinson protein 7)
- rpa1 (replication protein A1)
- ticrr (TopBP1-interacting, checkpoint, and replication regulator)
- polk (polymerase (DNA directed) kappa)
- mbd2 (methyl-CpG binding domain protein 2)
- rad1 (RAD1 homolog (S. pombe))
- kin (Kin17 DNA and RNA binding protein)
- zranb3 (zinc finger, RAN-binding domain containing 3)
- rpa3 (replication protein A3)

Set: rad51
